# M14.65 Monocytes

Organism: Homo sapiens
Source: BloodGen3 blood transcription modules
Method: co-expression across 16 blood transcriptome conditions

Genes (15):
ATP6V0B, CD14, CLIC1, CYBA, EFHD2, EVI2B, FTH1P7, GNS, IFNGR2, ITGB2, RAB5IF, RAB7A, S100A4, SMAP2, TSPO

Module aggregate: A35
